vacuolar lumen
Homo sapiens, Harmonizome dataset GO Cellular Component Annotations 2015

The volume enclosed within the vacuolar membrane. (Gene Ontology, GO_0005775)

Link: http://amigo.geneontology.org/amigo/term/GO:0005775
Set type: cellular component

Genes (74):
- CTSL (cathepsin L)
- LUM (lumican)
- SDC4 (syndecan 4)
- HPSE (heparanase)
- SGSH (N-sulfoglucosamine sulfohydrolase)
- ARSB (arylsulfatase B)
- FMOD (fibromodulin)
- VCAN (versican)
- LGMN (legumain)
- TCN2 (transcobalamin 2)
- CSPG5 (chondroitin sulfate proteoglycan 5)
- GLB1 (galactosidase beta 1)
- IFI30 (IFI30 lysosomal thiol reductase)
- DAPK2 (death associated protein kinase 2)
- CTSA (cathepsin A)
- AGRN (agrin)
- DCN (decorin)
- CSPG4 (chondroitin sulfate proteoglycan 4)
- GLA (galactosidase alpha)
- GALNS (galactosamine (N-acetyl)-6-sulfatase)
- CTSK (cathepsin K)
- NAGLU (N-acetyl-alpha-glucosaminidase)
- SDC3 (syndecan 3)
- CD74 (CD74 molecule)
- GPC4 (glypican 4)
- GC (GC vitamin D binding protein)
- PDGFRB (platelet derived growth factor receptor beta)
- CTSV (cathepsin V)
- NCAN (neurocan)
- HYAL1 (hyaluronidase 1)
- BGN (biglycan)
- ASAH1 (N-acylsphingosine amidohydrolase 1)
- KERA (keratocan)
- IDS (iduronate 2-sulfatase)
- GUSB (glucuronidase beta)
- SMPD1 (sphingomyelin phosphodiesterase 1)
- CTSS (cathepsin S)
- PRELP (proline and arginine rich end leucine rich repeat protein)
- ACP2 (acid phosphatase 2, lysosomal)
- GPC5 (glypican 5)
- PLBD2 (phospholipase B domain containing 2)
- SDC1 (syndecan 1)
- GM2A (ganglioside GM2 activator)
- SDC2 (syndecan 2)
- CTSB (cathepsin B)
- CBLIF (cobalamin binding intrinsic factor)
- GPC3 (glypican 3)
- SCARB2 (scavenger receptor class B member 2)
- GPC6 (glypican 6)
- OGN (osteoglycin)
- FASLG (Fas ligand)
- PSAP (prosaposin)
- CTSF (cathepsin F)
- HSPG2 (heparan sulfate proteoglycan 2)
- RNASET2 (ribonuclease T2)
- NEU4 (neuraminidase 4)
- IDUA (alpha-L-iduronidase)
- HEXA (hexosaminidase subunit alpha)
- GALC (galactosylceramidase)
- TPP1 (tripeptidyl peptidase 1)
- HEXB (hexosaminidase subunit beta)
- GNS (glucosamine (N-acetyl)-6-sulfatase)
- DEFA3 (defensin alpha 3)
- OMD (osteomodulin)
- TXNDC5 (thioredoxin domain containing 5)
- GPC2 (glypican 2)
- CTSD (cathepsin D)
- NEU1 (neuraminidase 1)
- BCAN (brevican)
- CUBN (cubilin)
- CD1E (CD1e molecule)
- GBA1 (glucosylceramidase beta 1)
- ARSA (arylsulfatase A)
- GPC1 (glypican 1)
